Mumps virus strain Jeryl Lynn: curated Gene Ontology annotations
Source: UniProt-GOA
Evidence codes: IPI physical interaction; ISS sequence or structural similarity

host cell cytoplasm (cellular component, GO:0030430)
- N (Nucleoprotein): located in, ISS

host cell plasma membrane (cellular component, GO:0020002)
- SH (Small hydrophobic protein): located in, ISS
- HN (Hemagglutinin-neuraminidase): located in, ISS

virion membrane (cellular component, GO:0055036)
- SH: located in, ISS

GTPase activity (molecular function, GO:0003924)
- L (RNA-directed RNA polymerase L): enables, ISS

exo-alpha-sialidase activity (molecular function, GO:0004308)
- HN: enables, ISS

protein binding (molecular function, GO:0005515)
- N: enables, IPI with UniProtKB:Q96CW1 PMID:37100772
